Organism: Homo sapiens
Source: MSigDB 2026.2.Hs, KEGG MEDICUS pathways

Members (22):
- ACTN1 (actinin alpha 1)
- ACTN4 (actinin alpha 4)
- FERMT1 (FERM domain containing kindlin 1)
- FERMT2 (FERM domain containing kindlin 2)
- FERMT3 (FERM domain containing kindlin 3)
- FLNA (filamin A)
- FLNB (filamin B)
- FN1 (fibronectin 1)
- ITGAV (integrin subunit alpha V)
- ITGB8 (integrin subunit beta 8)
- LIMS1 (LIM zinc finger domain containing 1)
- LIMS2 (LIM zinc finger domain containing 2)
- PARVA (parvin alpha)
- PARVB (parvin beta)
- PARVG (parvin gamma)
- PTK2 (protein tyrosine kinase 2)
- PXN (paxillin)
- SRC (SRC proto-oncogene, non-receptor tyrosine kinase)
- TGFB1 (transforming growth factor beta 1)
- TLN1 (talin 1)
- TLN2 (talin 2)
- VCL (vinculin)

Gene list: KEGG_MEDICUS_REFERENCE_INTEGRIN_ALPHAVBETA8_SIGNALING
Pathway Definition from KEGG: (FN1,LAP) -> ITGAV+ITGB8 -> (Adaptor,FAK,Src). Integrin alphaVbeta8 signaling. Pathway ID: N01986. Pathway type: Reference. Pathway class: nt06548 Integrin signaling.
Exact source: N01986
